# FBXL15

Organism: Homo sapiens
Source: Harmonizome dataset Pathway Commons Protein-Protein Interactions
Set type: interacting protein
Association: protein-protein associations from low-throughput or high-throughput protein-protein interaction data
Measurement: association by data aggregation

F-box and leucine-rich repeat protein 15.  (NCBI Entrez Gene Database, 79176)

Genes (21):
BHLHE40, COPS6, CSNK2B, CUL1, HECW1, HECW2, HNF4A, HNRNPD, HSP90AA1, HSP90AB1, ITCH, NEDD4, NEDD4L, RBX1, RORC, SKP1, SMURF1, SMURF2, UBC, WWP1, WWP2

Link: http://www.ncbi.nlm.nih.gov/gene/79176
